Organism: Homo sapiens
Source: Harmonizome dataset CTD Gene-Chemical Interactions
Set type: chemical
Association: gene-chemical associations by manual literature curation
Measurement: association by literature curation

Genes (62):
- ACACA (acetyl-CoA carboxylase alpha)
- ACACB (acetyl-CoA carboxylase beta)
- ADIPOQ (adiponectin, C1Q and collagen domain containing)
- AKT1 (AKT serine/threonine kinase 1)
- APLN (apelin)
- APP (amyloid beta precursor protein)
- ATG5 (autophagy related 5)
- CASP3 (caspase 3)
- CASP7 (caspase 7)
- CASP9 (caspase 9)
- CAT (catalase)
- CCNA2 (cyclin A2)
- CCNB1 (cyclin B1)
- CFTR (CF transmembrane conductance regulator)
- CPT1B (carnitine palmitoyltransferase 1B)
- CTNNB1 (catenin beta 1)
- CYBA (cytochrome b-245 alpha chain)
- CYBB (cytochrome b-245 beta chain)
- EGFR (epidermal growth factor receptor)
- EIF2S1 (eukaryotic translation initiation factor 2 subunit alpha)
- EIF4EBP1 (eukaryotic translation initiation factor 4E binding protein 1)
- ELAVL1 (ELAV like RNA binding protein 1)
- FASN (fatty acid synthase)
- FOXO1 (forkhead box O1)
- FSHB (follicle stimulating hormone subunit beta)
- GRB2 (growth factor receptor bound protein 2)
- GSTK1 (glutathione S-transferase kappa 1)
- HDAC5 (histone deacetylase 5)
- HSD3B1 (hydroxy-delta-5-steroid dehydrogenase, 3 beta- and steroid delta-isomerase 1)
- IGF1 (insulin like growth factor 1)
- INSR (insulin receptor)
- KCNJ11 (potassium inwardly rectifying channel subfamily J member 11)
- MAPK1 (mitogen-activated protein kinase 1)
- MAPK3 (mitogen-activated protein kinase 3)
- MMP2 (matrix metallopeptidase 2)
- MMP9 (matrix metallopeptidase 9)
- MTOR (mechanistic target of rapamycin kinase)
- NCF1 (neutrophil cytosolic factor 1)
- NCF2 (neutrophil cytosolic factor 2)
- NCF4 (neutrophil cytosolic factor 4)
- NFKB1 (nuclear factor kappa B subunit 1)
- NOS3 (nitric oxide synthase 3)
- NR1I3 (nuclear receptor subfamily 1 group I member 3)
- PPARA (peroxisome proliferator activated receptor alpha)
- PPARGC1A (PPARG coactivator 1 alpha)
- PRKAA1 (protein kinase AMP-activated catalytic subunit alpha 1)
- PRKAA2 (protein kinase AMP-activated catalytic subunit alpha 2)
- PRKCZ (protein kinase C zeta)
- PTEN (phosphatase and tensin homolog)
- PTGS2 (prostaglandin-endoperoxide synthase 2)
- PTK2B (protein tyrosine kinase 2 beta)
- RAC1 (Rac family small GTPase 1)
- RAF1 (Raf-1 proto-oncogene, serine/threonine kinase)
- RELA (RELA proto-oncogene, NF-kB subunit)
- RPS6 (ribosomal protein S6)
- RPS6KB1 (ribosomal protein S6 kinase B1)
- SIRT1 (sirtuin 1)
- SLC15A1 (solute carrier family 15 member 1)
- SLC2A4 (solute carrier family 2 member 4)
- SOD2 (superoxide dismutase 2)
- TNF (tumor necrosis factor)
- TNFRSF1A (TNF receptor superfamily member 1A)

Set: AICA ribonucleotide
A 1-(phosphoribosyl)imidazolecarboxamide that is acadesine in which the hydroxy group at the 5' position has been converted to its monophosphate derivative. (Chemical Entities of Biological Interest Ontology, CHEBI_18406)
Link: http://ctdbase.org/detail.go?type=chem&acc=C031143
